Transcription factor: Jdp2 (Jun dimerization protein 2)
Species: Mus musculus
Database: TFLink, small-scale evidence

Targets (4):
- Ccna2 (cyclin A2): inferred by curator [TRRUST]; PMID 29087512, 20802531
- Dctn2 (dynactin 2): inferred by curator [TRRUST]; PMID 29087512, 9742085
- Atf3 (activating transcription factor 3): inferred by curator [TRRUST]; PMID 29087512, 23200825
- Trp53 (transformation related protein 53): inferred by curator [TRRUST]; PMID 29087512, 11287607
